PTPRS
Homo sapiens, miEAA, miRTarBase mature

microRNAs (5):
- hsa-miR-487a-3p
- hsa-miR-381-3p
- hsa-miR-539-3p
- hsa-miR-20a-5p
- hsa-miR-377-3p
